Organism: Rattus norvegicus
Source: Gene Ontology annotations
Aspect: molecular function
Evidence codes: IEA electronic annotation; ISO sequence orthology

Genes annotated directly (3):
- Mecom (MDS1 and EVI1 complex locus): enables, ISO
- Prdm2 (PR/SET domain 2): enables, IEA
- Setdb1 (SET domain bifurcated histone lysine methyltransferase 1): enables, ISO

Genes annotated directly: enables, IEA; ISO (4):
- Ash1l (ASH1 like histone lysine methyltransferase)
- Ehmt1 (euchromatic histone lysine methyltransferase 1)
- Ehmt2 (euchromatic histone lysine methyltransferase 2)
- Prdm16 (PR/SET domain 16)

GO term: histone H3K9 monomethyltransferase activity
Catalysis of the reaction: L-lysyl9-[histone H3] + S-adenosyl-L-methionine = H+ + N6-methyl-L-lysyl9-[histone H3] + S-adenosyl-L-homocysteine. This reaction is the addition of a methyl group to the unmethylated lysine residue at position 9 of histone H3, producing histone H3K9me.
Identifier: GO:0140948
Synonyms: histone H3K9 monomethylase activity; histone lysine N-monomethyltransferase activity (H3-K9 specific)
Parent terms: is a histone H3K9 methyltransferase activity
